GO term: negative regulation of B cell proliferation
Species: Xenopus tropicalis
Database: Gene Ontology annotations
Description: Any process that stops, prevents or reduces the rate or extent of B cell proliferation.
Identifier: GO:0030889
Synonyms: down regulation of B cell proliferation; down-regulation of B cell proliferation; downregulation of B cell proliferation; negative regulation of B lymphocyte proliferation; negative regulation of B-cell proliferation; negative regulation of B-lymphocyte proliferation
Parent terms: is a regulation of B cell proliferation; is a negative regulation of lymphocyte proliferation; is a negative regulation of B cell activation
Regulates: negatively regulates B cell proliferation
Aspect: biological process
Evidence codes: IBA biological aspect of ancestor

Genes annotated directly (1):
- tnfrsf21 (tumor necrosis factor receptor superfamily member 21): involved in, IBA
